NONMMUG007382
Mus musculus, miEAA, NPInter mature

microRNAs (2):
- mmu-miR-329-3p
- mmu-miR-362-5p
